Organism: Homo sapiens
Source: Harmonizome dataset TISSUES Text-mining Tissue Protein Expression Evidence Scores
Set type: tissue
Association: protein-tissue associations from automated text-mining of biomedical literature
Measurement: association by text-mining

Genes (1642):
ABCB1, TP53, CALCOCO2, CASP3, TYMS, SI, CDH1, TOP1, BAX, AKT1, OCLN, CCND1, CDKN1A, PTGS2, HRAS, KRAS, TJP1, TNFSF10, CA7, NRAS, ANXA5, MUC2, EGFR, CASP8, BIRC5,
PARP1, CDX2, ABCG2, HNF4A, CXCL8, CFTR, CASP9, CLDN1, TNF, ABCC3, BCL2L1, MLH1, CLDN7, JUN, IL1B, ABCC2, SRC, CYP3A4, CDK2, SLC15A1, CHEK1, MMP7, HDAC9, CCNB1, FURIN,
FN1, PROM1, CDK4, CD44, NR1I2, VDR, APC, NPC1L1, MRPS7, DPP4, MMP2, CTNNB1, CLDN4, TYMP, TFF3, H2AX, TNFRSF10B, NQO1, MMP9, ALPG, ALPP, ALPL, NFKBIA, PPARG, TGFB1,
APOB, MUC1, ALPI, MTOR, XIAP, CDX1, CEACAM5, MSH2, NTS, DNMT1, ODC1, UGT1A1, SLC35A2, FASLG, LCT, GSTA1, STAT3, CDK1, SLC36A1, SLC11A2, HNF1A, SMAD4, VIP, MUC5B, DNMT3B,
UGT1A6, PCNA, CYP1A1, TF, PIGR, SYNE1, CDC25C, AXIN1, CEACAM6, SLC16A1, GSTA2, ICAM1, NOX1, VEGFA, IGF1R, INS, GSTA4, TLR5, ALB, FTH1, EPCAM, MAPK8, B3GAT2, GSTA3, SELE,
ERBB2, CEACAM1, SLCO2B1, MET, RAC1, CCL20, GAST, RAC3, HDAC1, MUC3A, HSPA4, LPA, HIF1A, ABCC1, LGR5, PPIG, AHR, IFNA1, UGT1A9, DPYD, FTL, NR1H4, TFRC, HSP90AA1, CAT,
PTEN, UGT1A10, LGALS7, PIK3CA, H3-7, H3-3B, H3-3A, SLC10A2, PXN, ATM, STAT1, LOX, UGT1A8, FLT1, ZHX2, TLR4, MAPK3, AREG, KLF4, IGHV3-30, MYC, AURKB, CA9, CDKN2A, C19orf48P,
IGF1, CASP7, GSTP1, GSK3B, UGT1A5, CAV1, DIABLO, CSN1S1, CCKBR, IL6, FOS, CDC42, GPX2, AIFM1, SLC2A2, DHFR, ABCC4, HEPH, MYLK, SOD2, NTSR1, MAPK14, UGT1A7, LTF, UGT1A3,
MTTP, APOA1, TJP2, GUCY2C, MVP, ERBB3, TOB1, EIF2AK3, MSH6, UGT1A4, CBS, DEFB4A, UPP1, ITGA2, ANPEP, ENPP7, ZEB1, LEF1, CDKN1B, DNTT, GLB1, PPARA, CSK, SLC26A3, KDR,
TSPO, MCRIP2, CTNND1, AXIN2, TRPV6, TNFRSF1A, DNAH8, MIR145, PLAU, PRKDC, CRYZ, CDC25A, DACH1, PLK1, GDF15, PTPA, ST6GAL1, MYLK3, CSE1L, CLDN3, F2RL1, ABCA1, LGALS3, SLCO1B3, ST8SIA2,
TLR2, CYBRD1, CD55, XAF1, SLC46A1, SLC5A6, GADD45A, NHERF2, PRRG1, FPGS, ERCC1, PCSK6, SREBF2, IL2, MX1, ZBTB10, JUP, HMGCR, GAPDH, DECR1, NPR1, CDH17, F2, HDAC2, GPX1,
TNFRSF10A, FADD, ACTB, AKR1B1, KRT20, SAT1, PCSK7, RGS19, MDM2, CD86, TIAM1, MGMT, BCL2, TERT, SRSF1, MUC12, TFF2, CD79A, APOA4, ACTG1, PBK, RNGTT, STX2, AK6, KRT18,
CXCR4, SLC25A26, STX1A, GPX4, APAF1, SLC2A1, GATA6, BIRC2, CDK6, TOP3A, PDCD4, ESR1, AKR1B10, TAP1, GRPR, SLC40A1, BCL2L11, EZR, SP1, SLC22A1, HNF1B, MARVELD2, NOXA1, HGF, TNIK,
TGFBR2, MUC4, CYP24A1, ESR2, WNT3A, TCN2, ST14, SMAD2, NHERF1, FABP6, IGF2, RBP2, RB1, BIRC7, MIR21, MGAT5, NR1I3, CXCL10, IL17C, FABP2, S100G, GSTT2, ITGB1, ANG, IGFBP2,
HAMP, TXN, IGFBP7, EGR1, GSTT2B, TXNRD1, GPX5, CHKA, DDIT3, FUT3, PTPN12, ATF3, RHAG, SLC19A3, ALOX5, PMS2, ITGB4, HPGD, CTNNA1, SCARB1, STAT6, IL4, CD24, ENDOG, TCF7L2,
RELA, MSH3, KLF5, PTPRD, MRE11, S100A4, TOLLIP, PRDX5, SLCO1B1, HMOX1, KDM4B, HLA-A, LGALS4, IRF1, SLC2A5, CYP1A2, IL1A, CALM3, CALM2, STX3, CALM1, SEBOX, LTBR, CSF2, BSG,
CEL, PPARD, KRT8, BECN1, CD4, GRP, KRT23, NOXO1, TIMP1, PDCL2, IFNB1, CCND3, PLG, SULT1A1, SLC6A6, RUNX3, NFIB, DKK4, LAP3, MIR221, KHSRP, GART, TJP3, ELANE, MIR192,
CCL2, ACSL5, ANXA2, ILK, FASN, CDCP1, MAP4, NUAK1, TFF1, PAK1, SLC9A3, IGFBP3, PTPN11, TNS4, SLC39A4, DUT, PTPN13, TIMP2, KEAP1, SLC19A2, FUT1, SMUG1, EIF4EBP1, CLDN8, SULT1A4,
HSPD1, CEMIP, FMNL2, SELENOS, MUC17, ETS1, CLIC1, BIRC3, BNIP3, CBL, BBC3, NOS2, BCL9L, FOLR1, TGFB2, MUC6, PTPN1, IKBKB, CARD17P, SST, TK1, SLC26A6, NOTCH1, LEP, HK2,
MAPK9, PTGER4, NFIA, XRCC6, TFIP11, APOC3, EPHB2, MYO5B, GSTM2, TENT4A, PSMC6, CXCL12, LRRC25, JAK2, AKT2, UGT2B7, TGM2, PRODH, FSCN1, SLC30A5, NFE2L2, AKR1C1, PPP1R15A, SLFN12, CHPF,
UCK1, LAMP1, VEGFC, SLCO1A2, NFIC, RAD51, UCKL1, FGF7, NFIX, FGF2, MUTYH, IGFBP6, EIF4E, SENP2, NOD2, SFN, PI3, RHOB, SDC2, LGALS1, ITGA9, SOCS3, BNIP3L, RXRA, LALBA,
FGFR2, HDAC3, LY96, NR3C1, CDHR2, PHB2, AIFM2, CTSB, DKK1, EME1, PRF1, SOAT2, MGAM, ZNF304, FGF19, CYP27B1, IL13, TRMT9B, CASP4, SLC25A16, F11R, ELAVL1, GPR35, HLA-B, UCK2,
SLC5A11, PMS1, CASR, PRDX1, IGFBP4, MYD88, DTX1, SARS1, SLC23A1, CASP2, MS4A12, ABCG8, TNS1, FCGRT, JUND, RRM2, H4C3, H4C2, H4C1, H4C6, H4C5, H4C4, H4C12, H4C11, H4C9,
H4C8, MMP10, H4C15, H4C14, EEA1, AURKA, H4C13, H4C16, MIR22, FBXO17, GLI1, CAMP, CTSD, KCNN4, CBLIF, SNX1, CDH22, ITGB6, MMP1, HAS3, TLCD5, CREB1, UMPS, SULT1C3, RPS6KB1,
RARB, MIR215, BAK1, TLR3, ABCG5, XBP1, PDZK1, ATIC, CHD5, TNFRSF10D, ABCB4, SLC60A2, LPAR2, DYRK1B, WIF1, FGFR4, MIR32, VCAM1, SMAD3, CGN, ST3GAL1, ETV4, HDAC8, CDH2, IL32,
ANXA4, EPHB4, MFGE8, SUMF2, VCL, EPHA2, ATP7A, HPGDS, M6PR, CASP6, ATF4, ST3GAL3, RIPK1, B2M, TYRO3, FXYD3, ADHFE1, CYP2W1, SLC30A1, CD58, CILK1, SULT1A3, SPIDR, SLC16A5, CYP2D7,
IFNGR1, OSGIN2, GLDN, CAPZA1, TSPAN8, DCK, SLC31A1, MIR133B, FZD7, POR, MTDH, GADD45B, CYP2D6, SLC39A1, ACTA1, CDK2AP1, CYP1B1, SUMO1, SPHK1, CRB3, F3, HFE, RNASEH2A, ATR, SPINK1,
UGT2B4, PTK2, INSR, PLA2G1B, PLS1, CTU1, PKM, PKN1, SIRT1, WNT5A, GCSH, BUB1B, PCSK9, PTTG1, GSTA5, SIAH1, ARHGEF1, AKAP12, YWHAE, SLC1A5, DNMT3A, ADRA2A, TNNI3, ANGPTL4, SLC5A8,
TNFRSF12A, CFLAR, ANAPC10, P2RY2, MIR31, HPSE, HSP90B1, PAOX, NCAM1, CLDN2, MAPT, ITGB8, SLC34A2, YES1, GATA5, CXADR, ITGA6, ITGA3, UPRT, WEE1, SPINT1, MAP2, MAN1A1, MEP1A, GPRASP3,
TCF7, CERS6, LRATD2, RFLNA, LGALS3BP, XPO1, S100P, HBEGF, HMGA2, CAB39, CD82, PLCG1, GPR137, STMN1, SNAI1, SP3, HBA1, KRT19, AQP3, XAGE1B, SPN, GRB2, TPT1, SELP, FOXM1,
ATG16L1, ROCK1, HMGB1, HINT1, PNLIP, KDM4D, MSN, ZRANB1, GUSB, KDM3A, MAP3K20, IFNA2, EEF1A1, LAMP2, GZMB, HBA2, MS4A8, DNAJB7, SOX2, TUBA1A, FOSL1, PCCA, WNT1, TMPRSS4, CYP2B6,
SREK1IP1, COL18A1, SYMPK, NUP58, ADAM17, RAD50, CYP2C19, ING1, GUK1, SESN1, GSR, NHERF4, USF1, HSD11B2, YBX1, MIR137, RBCK1, BMI1, RPS27A, TLR9, DUOX2, USF2, CANX, DNM2, AMD1,
LASP1, FUT2, CDC25B, SLCO3A1, CD320, HSF1, FUT6, MAP1LC3B, TRPV5, KCNG1, DSG2, DIS3, DGCR8, AKR1C2, CCNB1IP1, NDRG1, CIP2A, SCGB1D1, MAP7, ITGAL, SLC29A1, TMEM8B, ATP2C1, NKD2, GLI2,
ACE2, PATJ, TLE1, SERPINB1, CCR6, RAC2, STARD7, COMMD10, METAP2, RNH1, MNX1, DLC1, LMNB1, IL15, ITGA5, CYP2C9, MYLK4, CALR, RPUSD2, ARSH, VANGL1, HDAC11, CDC20, HSPA9, CES1,
BRCA1, DR1, ENSA, BCL9, ATP8B1, ITGAM, FGF1, TNC, ATF2, SLC6A4, SLC12A1, GCG, FOLR2, GOT2, GUCA2B, TCFL5, AKR1C4, RDX, DCC, LYZ, CLEC19A, NUCLEOLIN, SYTL5, WNK2, NMT1,
SLC44A4, NPM1, SMPD1, SSUH2, CCK, ACE, FLOT1, REG4, SFRP2, CD46, OLFM4, VWA2, ITGAV, IER5L, ABCC13, GPR180, CXCL1, CCT8, LIN28B, SNAP23, PRDM2, TOX, ARHGDIB, FZD10, PINX1,
SLC52A3, LRRC24, CREBBP, GPR132, GPR39, HSP90AB1, CCNE1, NDRG2, TKT, ROCK1P1, ITGB7, PPP2CA, RIN1, RET, HPD, ADCY2, CTTN, PIM3, MX2, PRKAR2B, ORC6, SMO, UGCG, HDAC6, ACVR2A,
JAK1, LAMB2, MAT2A, PUF60, CDK15, ATG5, SLC27A4, MYO18B, SELL, MARVELD3, SULT1C2, RPTOR, TCN1, TNFRSF1B, GLS, EIF5A, DUOX1, TRRAP, ID2, IQGAP1, MIR214, TOP2B, CCNG2, ENC1, CLDN5,
ZSCAN18, ITPR3, C2orf68, SLC30A4, PALM2AKAP2, SMS, ADSL, STC1, ANAPC5, SGK1, PLAAT2, C1GALT1C1, PGLYRP3, GINS4, PIM2, RETNLB, LTB4R, GLS2, GATA4, RPSA, HSD17B6, FRAT1, EIF2S1, GPLD1, SPP1,
CBR3, HECA, NDUFA13, CADM1, GAL3ST2, PTPN3, CTRL, PITRM1, CA4, KIAA0753, ZDHHC1, FYN, CD63, POU2AF3, MIR17, BBS9, LGALS9, TPX2, THBS1, PDE5A, FEM1B, CHST5, LCN2, PTGES, TP53TG3,
MCC, RASSF1, FHL2, SAP30BP, S100A10, TMSB4X, RAB8A, TM7SF3, LDLR, PTGS1, IL22RA1, IP6K3, RBM12, STXBP2, PCBP4, SATB1, SDC1, VIPR1, ADA, MT2A, CES2, GSN, AFDN, HMX2, TAGLN,
HNRNPM, HMGA1, ITGB3, IL10, CHFR, FAM161B, KCNQ1, IFNG, SP4, CORO2A, QTRT1, TRIB3, CD80, PYGB, RGPD1, CXCL5, CHRDL1, EZH2, PYGL, DHDH, EPHA1, APOA2, NBPF10, AKR1C3, BRS3,
PHF14, IGF2R, HGFAC, SELENOH, REL, LCK, KLK14, PYGM, DVL1, MTSS1, BIK, RNASE1, PTHLH, FEN1, PTGDR, ABCG1, SLC5A5, UPB1, SNCG, CD9, LDHA, STK11, TFB1M, SULT1A2, NOTO,
CXCR2, POF1B, CD276, EEF1B2, SETD1A, SRSF3, MFAP3L, DEFB1, HSPA8, ACTN4, UGGT1, MIF, TPM1, KLRK1, SLFN11, CDC16, CTSS, SORT1, CD59, PCDHGC3, CDK7, SCNN1A, UHRF1, MYEOV, ATG7,
CEACAM7, SFRP5, CTCF, CNR1, ABI1, COLCA1, POU2AF2, CYP26A1, NR0B2, DICER1, BAG1, PCDHG@, FRMPD2, ELMO3, RAB22A, EIF3B, SLC5A1, SERTAD1, FAM133A, RPL29, SLC16A4, PDGFB, MTCH1, ODAD3, OGT,
ADRM1, CD34, GPR162, TRAF3, UBC, NR3C2, SULT2A1, SLC15A4, EFNB1, MUC13, CASP10, CMPK1, CXCR1, ARHGEF7, METAP1D, TYR, ARL3, RALBP1, ANGPT2, NFKBIE, ROR2, HNRNPK, MST1, MAT1A, CDHR5,
CP, FOXF1, RPS6, SERPINH1, TTYH2, HDGF, FGFR1, MMP3, AHCY, UFD1, CRABP1, NANOG, B4GALNT2, CCNE2, IMP3, OGG1, NLRP6, ASCL2, GCLC, SOX9, ARHGDIA, EP300, HSPB1, FGFR3, MUS81,
USP22, ST6GALNAC1, TWIST1, HK1, CALU, TUBB6, CPA1, TRIM41, RUNDC3B, STON1, SKP2, B3GALT5, PRNP, DLG1, MAP3K21, CCNB2, CCND2, CDK8, AGR2, E2F1, ZNF703, BAG3, TIMP3, FUT4, SPRY2,
MLKL, UBN1, HLA-DMA, ZEB2, ERBB4, DSC2, PLAUR, SDCBP2, MAP2K1, CSGALNACT1, MAEL, RECQL5, PPP1R12A, ISX, THSD1, TNFRSF9, PIK3CG, SAMD14, SENP1, CD47, TNFRSF25, IPCEF1, MBD4, RIPK2, CASK,
DPY19L1, MYO1A, CAV2, SPANXB1, IRAK2, RAB6A, SLC10A3, PLS3, GNL2, GIPC2, AFAP1L2, MMP11, KAT5, PTP4A3, MIR15B, RBMX, TMEFF2, SEC23IP, HADHA, UGT2B15, CEP55, REPS1, UBB, CHI3L1, GAA,
SLC6A1, PRSS8, TFB2M, ERVW-1, TNFRSF6B, FUBP1, KIF11, MED8, MT1G, ITGA1, MIR27B, RALA, SLCO6A1, SLC22A3, MBTPS1, CIAPIN1, PCNT, BUB1, BRD8, POLI, HGS, MIR93, NONO, UPF1, RNASET2,
TM4SF5, PRAG1, ONECUT1, P4HB, RIPK3, STK17A, NR2F6, C3, SLC43A2, NDUFC2, TBX1, ABCB11, CSNK2A1, SDHAF2, SLC22A8, PYY, CDH3, CLPP, NOTCH2NLA, TRAF6, CEACAM8, CALB2, DTYMK, RELB, RNF26,
NOTCH2, CASP5, ITGB2, CHRM3, SLC52A1, NR5A2, E2F4, USP5, GTSE1, SCNN1G, ST3GAL4, YPEL3, ASCC3, YBX3, PDPK1, NECTIN1, GGT1, TFAP2A, IRX5, CDKN2B, CYP2C8, CXCL9, ZNF148, CDKN1C, YY1,
CALB1, WNT2B, UGT2A3, ERCC4, TCERG1L, H3-4, PHB1, FARSB, STK31, KHDRBS1, MIR19A, CD40, PAK4, COPS5, HLA-C, PLP2, HSD17B2, CXCL2, SREBF1, NID1, NDRG4, MGAT3, HLA-DRB5, DEFA6, APOE,
HAS2, POLR2A, IFT38, UBE2Q1, UBE2Q2, ING5, STRADB, ING3, MIR26B, TAF12, LGALS8, BRAF, C1GALT1, RNF125, MELK, PTP4A1, ADAM19, RBP1, GPA33, MCRS1, BTBD3, LPAR5, MACC1, ZDHHC9, LPAR4,
PLEKHG6, CDC14B, NEK2, B4GALNT3, ATP2A3, APRT, RFC5, E2F3, ARSB, BCKDHB, SEMA4F, NKD1, HHIP, ACTN1, TPGS2, PTK6, APOL6, NANOS1, CD226, HSPA1A, PYCR1, KHK, DKK3, SLC29A2, ABCC5,
DNAJB8, HDAC4, MBL2, UBE2H, SUFU, GPR135, FHIT, RGCC, AXL, PGM1, CENPF, NMBR, RFC3, SFRP1, OSBPL1A, RFC4, MRC2, SDF4, RAB2B, PSMA5, APOBEC1, PSMD4, TEX2, DDX5, PON2,
ZFYVE9, PIK3R3, SPINK4, TMPRSS15, ACO1, P2RY4, ERN2, SYNJ2BP, SLC13A2, TCF12, OMG, MYO9A, FAM13A, TRAK1, NOCT, TNFRSF19, PPP1R1C, CTPS2, CLIC5, SRPK1, ABCA2, MED19, MPP3, MAP2K4, IL22RA2,
RABGAP1, MYO6, DAP, MYL12A, ARSA, HTRA2, LTA4H, MAP3K1, RTEL1, AKT3, GAL3ST4, BEST4, GAL3ST3, NMB, VSIR, NUBP1, NSL1, PRPS2, GRK5, GNGT1, CHMP2A, FGF18, GML, TRADD, COX6B1,
ACKR3, MYBL2, TRPC1, DEAF1, MIR186, CCNY, CTHRC1, MT1F, RAB25, SIGLEC11, CLCA1, LMO7, RCCD1, ZBTB7A, TKTL1, AGFG1, KRTAP11-1, ABCA10, MTO1, MARCKSL1, NPR2, STK3, PA2G4, SRSF2, JAG1,
ACACA, GLI3, TACR1, GSTM5, MEX3D, TP73, SLC28A2, TGFA, ABCA9, RHOBTB1, CTNNA3, SLC6A14, SNX18, GALNT1, PON3, SLC15A2, TUB, PDGFRL, CLEC4G, ONECUT2, MZF1, PIK3C3, HEMGN, LCP1, MIR191,
KIF23, STK26, RETREG1, GAGE12G, NEK8, RALY, ABCA6, PPM1D, CARD16, CPA5, MIER1, FCGR3A, POLR3D, BTG3, AGO2, RPA2, RHOA, MTMR3, ABCA5, KIF15, CYTH2, TNFAIP3, ENO1, TRAPPC4, BCAT2,
ATF6, EEF2, BARD1, MT1X, SEPTIN1, DDR1, DNAJC10, CUX1, ALDH1A1, EFNA4, RARS2, SASH1, AAK1, SH3PXD2A, HNMT, KLK6, MEPE, RAN, RFC1, BOC, VWA5A, FCGR1A, FOXO4, SLC9A1, EXTL3,
PRPS1, ABCA8, VANGL2, BCAR1, RHOBTB2, MAPK15, DYNC1I2, S100A5, TIPIN, RAP1B, LRRC3B, ZXDC, KIFC1, HSD17B3, TOP1MT, ART1, PATZ1, SIN3A, MMP28, ERCC3, NCF4, TPD52, TMEFF1, DPYS, PSMD10,
CPSF6, ALDH4A1, NLRC4, GOT1, CALD1, RGS11, SLC39A14, PRDX4, CREB3L4, VAV1, ARVCF, GLRX3, OXA1L, EPS8, STS, NIT2, ZBTB16, TCF4, B4GALT1, SCIN, MAP3K9, ACAP1, CDV3, SHC1, EFNA3,
TSSK2, RPS19, BMF, ABO, EEF1D, RAP2A, BNIP2, VRK1, PSMB10, CANT1, ANTXR1, TBPL1, EIF1AX, CDK20, PAGE5, YWHAB, ASNS

Gene set: colonic cell line
